Set: genbank
Species: Homo sapiens
Database: Harmonizome dataset GeneRIF Biological Term Annotations
Set type: biological term
Association: gene-biological term associations from literature-supported statements describing functions of genes
Measurement: association by literature curation

Genes (15):
ZG16B, COL1A1, NEWENTRY, ABCB1, GNE, ICAM4, PKIB, IRF1, SRRT, BIRC5, PTGS1, ENPP7, CRELD2, RNR2, BRCA2
